GO term: cardiac muscle tissue regeneration
Species: Gallus gallus
Database: Gene Ontology annotations
Description: The regrowth of cardiac muscle tissue to repair injured or damaged muscle fibers in the postnatal stage.
Identifier: GO:0061026
Parent terms: is a tissue regeneration
Aspect: biological process
Evidence codes: IEA electronic annotation

Genes annotated directly (3):
- GATA4 (GATA binding protein 4): involved in, IEA
- YAP1 (Yes associated protein 1): involved in, IEA
- ERBB4 (erb-b2 receptor tyrosine kinase 4): involved in, IEA
